Organism: Homo sapiens
Source: Harmonizome dataset DisGeNET Gene-Disease Associations
Set type: disease
Association: gene-disease associations curated from genetic association studies
Measurement: genetic association by data aggregation from genome-wide association and other genetic association studies

Genes (77):
- LMNA (lamin A/C)
- GLIS3 (GLIS family zinc finger 3)
- FGFR2 (fibroblast growth factor receptor 2)
- TCF12 (transcription factor 12)
- DUX4 (double homeobox 4)
- MTHFD1 (methylenetetrahydrofolate dehydrogenase, cyclohydrolase and formyltetrahydrofolate synthetase 1)
- MTHFR (methylenetetrahydrofolate reductase)
- TBX22 (T-box transcription factor 22)
- TGFA (transforming growth factor alpha)
- INSR (insulin receptor)
- OSGEP (O-sialoglycoprotein endopeptidase)
- ZIC1 (Zic family zinc finger 1)
- G6PC3 (glucose-6-phosphatase catalytic subunit 3)
- BMP4 (bone morphogenetic protein 4)
- TFDP1 (transcription factor Dp-1)
- GRIK4 (glutamate ionotropic receptor kainate type subunit 4)
- FBN2 (fibrillin 2)
- IGF2 (insulin like growth factor 2)
- MCL1 (MCL1 apoptosis regulator, BCL2 family member)
- FGFR3 (fibroblast growth factor receptor 3)
- PIGO (phosphatidylinositol glycan anchor biosynthesis class O)
- IL1RAPL1 (interleukin 1 receptor accessory protein like 1)
- TBCE (tubulin folding cofactor E)
- SCLY (selenocysteine lyase)
- WDR37 (WD repeat domain 37)
- CAMTA1 (calmodulin binding transcription activator 1)
- PTF1A (pancreas associated transcription factor 1a)
- WWOX (WW domain containing oxidoreductase)
- STAG2 (STAG2 cohesin complex component)
- NAA10 (N-alpha-acetyltransferase 10, NatA catalytic subunit)
- ZIC4 (Zic family zinc finger 4)
- NHLH1 (nescient helix-loop-helix 1)
- SOX4 (SRY-box transcription factor 4)
- TGFBR2 (transforming growth factor beta receptor 2)
- MYH3 (myosin heavy chain 3)
- TAB2 (TGF-beta activated kinase 1 (MAP3K7) binding protein 2)
- MECP2 (methyl-CpG binding protein 2)
- TMCO1 (transmembrane and coiled-coil domains 1)
- THRB (thyroid hormone receptor beta)
- FGD1 (FYVE, RhoGEF and PH domain containing 1)
- AKT3 (AKT serine/threonine kinase 3)
- NECTIN1 (nectin cell adhesion molecule 1)
- PIGY (phosphatidylinositol glycan anchor biosynthesis class Y)
- MED12 (mediator complex subunit 12)
- FMR1 (fragile X messenger ribonucleoprotein 1)
- PPP3CA (protein phosphatase 3 catalytic subunit alpha)
- ETS1 (ETS proto-oncogene 1, transcription factor)
- FBN1 (fibrillin 1)
- AR (androgen receptor)
- FRMD4A (FERM domain containing 4A)
- SH3BP2 (SH3 domain binding protein 2)
- TBL1XR1 (TBL1X/Y related 1)
- TAL1 (TAL bHLH transcription factor 1, erythroid differentiation factor)
- SLC33A1 (solute carrier family 33 member 1)
- SUMO1 (small ubiquitin like modifier 1)
- CREBBP (CREB binding lysine acetyltransferase)
- RPS6KA3 (ribosomal protein S6 kinase A3)
- ARL6IP6 (ARF like GTPase 6 interacting protein 6)
- PQBP1 (polyglutamine binding protein 1)
- PTPN11 (protein tyrosine phosphatase non-receptor type 11)
- PMP22 (peripheral myelin protein 22)
- PIGT (phosphatidylinositol glycan anchor biosynthesis class T)
- MMACHC (metabolism of cobalamin associated C)
- SMC1A (structural maintenance of chromosomes 1A)
- TBX4 (T-box transcription factor 4)
- NF1 (neurofibromin 1)
- TBCK (TBC1 domain containing kinase)
- SOX11 (SRY-box transcription factor 11)
- EP300 (EP300 lysine acetyltransferase)
- PIGA (phosphatidylinositol glycan anchor biosynthesis class A)
- MAPRE2 (microtubule associated protein RP/EB family member 2)
- KRT7 (keratin 7)
- FOXP2 (forkhead box P2)
- ARTN (artemin)
- AGRP (agouti related neuropeptide)
- TAFAZZIN (tafazzin, phospholipid-lysophospholipid transacylase)
- GRIK3 (glutamate ionotropic receptor kainate type subunit 3)

Set: Dysmorphism
Link: https://www.disgenet.org/browser/0/1/0/C1737329
